Compound: ML290
Species: Homo sapiens
Database: Probes & Drugs

Targets (5):
- APLNR (apelin receptor): cellular pActivity 5.59
- GPR183 (G protein-coupled receptor 183): cellular pActivity 5.44
- HTR2A (5-hydroxytryptamine receptor 2A): biochemical pActivity 6.01
- RXFP1 (relaxin family peptide receptor 1): biased agonist; biochemical pActivity 7.03; cellular pActivity 6.2
- TSPO (translocator protein): biochemical pActivity 6.95
